Organism: Homo sapiens
Source: Rat Genome Database disease ontology annotations
Evidence codes: IAGP association of genotype and phenotype

Genes annotated directly (1):
- EFEMP1 (EGF-like fibulin extracellular matrix protein 1): IAGP from OMIM; IAGP from ClinVar PMID:25741868; IAGP from ClinVar PMID:28492532

Disease: autosomal recessive cutis laxa type ID
A cutis laxa characterized by facial dysmorphism, joint hypermobility, muscle hypotonia, and multiple severe herniations, including inguinal, ventral, diaphragmatic, sciatic, and obturator, as well as large diverticula of the gastrointestinal tract and urinary bladder that has material basis in homozygous or compound heterozygous mutation in the EFEMP1 gene on chromosome 2p16.1.
Identifier: DOID:0061407
Synonyms: ARCL1D; autosomal recessive cutis laxa type ID; CUTIS LAXA, AUTOSOMAL RECESSIVE, TYPE 1D; CUTIS LAXA, AUTOSOMAL RECESSIVE, TYPE ID
Parent terms: is a autosomal recessive cutis laxa type I
